Organism: Homo sapiens
Source: ChEA3 tissue library, liver
Content: genes co-expressed with the factor in samples of this tissue

Co-expressed genes (300):
PTBP2, MYSM1, PKN2, SREK1, ZNF644, RBM25, SRSF11, RBM26, N4BP2L2, CCDC39, PCF11, RC3H1, YTHDC2, TPP2, FAM76B, NKTR, ATG2B, CCNT2, LARP4, PUM2, THOC1, NR2C2, PNISR, SENP6, CHD1,
SCAF11, RSRC2, FBXO11, GEN1, REV1, TRPM7, MED23, TUT4, ZMYM6, LRRC40, ATG14, MED13, ZDHHC17, CEP95, DHX36, PRP4K, XRN1, ZNF37BP, TENT2, MBD4, AFF1, PTAR1, ABCD3, RBBP6, LRRN3,
ZBTB11, MBTD1, TLCD4, UBR2, PRPF39, ZNF224, ZKSCAN8, EPM2AIP1, C2CD5, CLK4, SIRT1, UBXN4, PPP4R3B, DMD, FAM199X, LARP1B, VPS13A, MAPK8, MON2, CARF, DDI2, PPWD1, ATAD2B, ZNF197, PUS10,
FCHO2, ZC3H14, CHD2, BRAF, EVI5, DMTF1, CEP43, WDR48, ZNF225, CCDC66, RBAK, TRMT13, RALGPS2, ABHD18, KDM7A, UBN2, DENND4A, YTHDC1, DYRK1A, ATXN7, ZNF10, UBR1, RICTOR, CEPT1, ZRANB2,
UBE4A, QKI, NIPBL, MKLN1, RP11-30L15.4, SLC24A1, MTF2, RAPGEF6, BRWD1, ZNF621, NAA25, ZCCHC8, PNN, CLASP2, CERT1, ZNF700, ZNF24, KRIT1, SHPRH, USP45, GCLC, TRIM33, FYB2, GTF2A1, U2SURP,
PIKFYVE, HEATR5B, USP12, FNIP1, USP48, RGPD6, OTUD4, SMC5, KDM6A, ZNF451, RPS6KB1, LRRFIP2, PAXBP1, ELOCP19, PSME4, KPNA1, TIA1, ECM2, RBM39, ZNF227, ITCH, ZDHHC21, HNRNPH1, HECTD1, KANSL1L,
RELCH, IKZF5, ZNF493, TBCEL, DMXL1, TYW5, BTAF1, ZBTB44, USP9X, OGA, SETD2, PPM1A, OMG, AGL, SRSF4, CCDC125, DLG2, TAB3, SMC6, AGO3, SH2D6, LIG4, USP16, TTC14, UBR3,
RALGAPA1, ARHGEF12, ICE2, ZNF776, ZFX, CENPC, MAGI1, SFPQ, IBTK, ZNF510, NKAPD1, ZFYVE16, PDS5B, ZNF445, BTBD8, RPP14, MAP3K2, FNBP4, DDX3X, SEPTIN14, RP11-488L18.4, MDN1, ELF2, RTTN, HSPBAP1,
USPL1, CELF1, ERI2, YAF2, MDM4, SMCHD1, ZNF182, DNAJC16, EIF5, HERC2P9, NHLRC2, NEK1, RP11-64D22.1, ZNF682, CEP120, ITSN2, RAP1A, PRPF38B, CCDC14, LUC7L2, CHD6, CLCC1, DDX6, ALS2, NOL8,
ZMYM1, BIRC2, RP11-762H8.2, SMG1, TOGARAM1, RMP64, ARID4A, NPAT, MREG, FBXW7, HP1BP3, PAPOLA, ZNF441, RNF169, ZNF41, MARCHF6, ALKBH8, NR2C1, MED13L, TRAPPC6B, MAK, SMAD4, ZBTB10, ABCA9, ATP13A3,
B4GALNT2, LMBRD2, RABEP1, MSL2, SATB1, DDHD1, GPBP1, NPHP3, NFX1, RP4-682C21.2, SRSF10, GNAQ, FOXN2, PPP4R3A, SNX13, JMJD1C, RP11-351O1.3, CFAP69, SENP7, ERBIN, TRA2B, VCPIP1, CCDC90B, HIVEP1, ZNF234,
BAZ1A, ARHGAP42, KANSL1, TMED5, N4BP2, SCAF8, UBE3A, ZZZ3, SYNJ1, RSPRY1, REV3L, FBXO38, ASB14, ZSCAN30, SETX, PHF3, SEC62, NCBP3, TNKS2, GXYLT1, CNOT4, CEP57, NPIPB9, TRAPPC8, IREB2

Transcription factor: ZNF326 (zinc finger protein 326)
